Organism: Rattus norvegicus
Source: Rat Genome Database, Mammalian Phenotype annotations

Genes whose perturbation gives this phenotype (1):
- Dhh (desert hedgehog signaling molecule): PMID:21062903

Phenotype: male pseudohermaphroditism
pseudohermaphroditism in which the gonads are male (testes) and the karyotype is XY but the secondary sex characteristics are female-like or ambiguous
Identifier: MP:0002789
Parent terms: is a pseudohermaphroditism
